Organism: Homo sapiens
Source: Probes & Drugs

Targets (9):
- HDAC1 (histone deacetylase 1): biochemical pActivity 7.88
- HDAC10 (histone deacetylase 10): biochemical pActivity 7.14
- HDAC2 (histone deacetylase 2): biochemical pActivity 8.02
- HDAC3 (histone deacetylase 3): biochemical pActivity 7.8
- HDAC4 (histone deacetylase 4): biochemical pActivity 8.0
- HDAC5 (histone deacetylase 5): biochemical pActivity 8.0
- HDAC6 (histone deacetylase 6): biochemical pActivity 8.11
- HDAC8 (histone deacetylase 8): biochemical pActivity 6.97
- PTGS1 (prostaglandin-endoperoxide synthase 1): biochemical pActivity 5.24

Compound: BENDAMUSTINE
